Set: Breast T-47D BTO:0001248 P001386
Species: Homo sapiens
Database: Enrichr library ProteomicsDB 2020
Set type: proteins with high abundance in a cell line or tissue by mass spectrometry
Resource: https://www.proteomicsdb.org/

Genes (346):
UFC1, PROX1, GGH, TUSC2, LARP6, QPRT, PARD6B, ANXA2, RAB14, PDE4DIP, CDK1, EFHD1, CCDC126, CA12, SLC25A35, DOLPP1, GSTM2, CLDN3, HYOU1, MGST1, SATB1, VPS13D, SBDS, CFL1, HIGD2A,
TBC1D8B, BCAM, RAB7A, AP1M2, ACP2, MSH5, MANSC1, MCL1, ZNF292, WWC3, CSPP1, NCSTN, XYLT2, ARL1, PLXNA2, CHM, WFS1, TMED4, RNPEP, PGAM1, LMTK2, SRPRB, FKBP3, ERP29, NDEL1,
COPZ1, MDH2, LAMA1, TNRC6C, CDH1, TSPAN13, RAB1B, CFL2, DPM1, ATR, BARD1, RAB18, FBXO11, ARHGAP39, TLCD1, THAP2, MDP1, VPS35, HDDC3, ABHD14B, NME2, OTUB1, CDC42, NDUFB11, TOR1B,
ANXA9, PTGES3, GOLGA1, EPM2AIP1, PPIC, RABAC1, CACYBP, KRT8, TPBG, UBA1, STARD13, PTPMT1, SLC25A3, APRT, PMVK, NAV2, DSTN, DDAH2, GANAB, SPRYD4, DCXR, CISD3, NIPSNAP2, ZHX1, ATP6V1E1,
FAAH2, BLVRA, SENP6, SYNE1, CRABP2, NAGLU, CLDN1, REEP5, REST, MIMS2, TM7SF2, CSE1L, TMTC3, SFXN2, PAK2, MPP2, BPHL, TFRC, CS, RHOC, ATP5PO, NHERF1, EHHADH, RAB25, MTHFD1,
TPCN1, NPEPPS, GSTZ1, TRPS1, JMJD7, GOT1, GNPNAT1, LAMP1, PSPH, SNCG, RTN2, EPC1, TMEM223, IRAG1, FCER1G, PSME3, STIM1, TTC21B, NUDT5, RAB5B, TOR2A, HSP90AA1, DHTKD1, LATS1, CMTM7,
UQCR11, COL12A1, GRPEL2, ACTBL2, POLR3H, SCO1, DYNC2H1, CHST14, NEFM, NUBP2, DOLK, COASY, SHMT1, CCP110, MMAB, BCOR, REXO2, TP53I11, MUC1, RGL2, RASAL1, SUMF2, PEX16, KRT18, SYNJ2BP,
CBFA2T2, TNRC18, ZER1, PDCD6IP, ISCA2, SLC75A1, CREG1, EEF1G, PIK3C2G, CORO1B, NOL7, RMDN1, RRAS, SSH1, POLI, FAM3A, EPS8L1, ACOX1, MPP7, HAPLN1, NEU1, TRIP13, RAB39A, ZBTB2, ITGB8,
R3HDM1, TTC31, EPN3, DUSP3, RAN, KRT79, RUNDC1, ARL3, ATP5F1A, GLO1, ETFB, AGR2, MACROD1, CKMT1B, PAFAH1B2, PAFAH1B3, CPD, PLXNA3, NAAA, ASPDH, KCTD3, CTNNA2, KDM6A, PYCR3, RTN1,
OPA1, RAB40C, CPQ, ABCD4, LRRC59, PXK, VMA22, RAB3D, CD3D, EHD1, PPIA, PTP4A2, DDRGK1, NIPSNAP3A, PYGM, SURF1, ADAT1, PXMP4, ZEB1, PTGES, PGRMC2, MANBA, POP1, PDCD6, SSH3,
USP40, DIABLO, PPT1, TACSTD2, CAB39L, PRDX6, NUDT21, RTN3, STYX, FAR1, FRMD4A, FASN, AHCY, PTPRF, GGCT, NTPCR, CNNM4, IDI1, RAD23B, SIK2, RAB5C, TUSC3, SPA17, TSTD1, SUPT6H,
TMED10, TMBIM6, NOL3, HGFAC, CLIC3, MAN1B1, RPN1, SDHAF2, ESYT1, PHF12, ANKRD22, MTCH2, EI24, KRT19, CAMLG, TBX3, TMEM134, COMMD9, NAP1L1, AS3MT, EVI5, ANXA6, CRIP2, LIN7C, FAHD1,
UTS2, TRIM4, P4HB, SREBF2, REEP6, LYST, GTF2IRD1, AHNAK, ORMDL2, CHN1, TP53I3, HID1, MOCS2, TMT1A, SNX14, GSTM3, ST14, CPT1A, KDELR2, PRKDC, HSD17B10, CTNNA1, ELAPOR1, AHDC1, HMGB3,
TMED9, PCBP2, CTSD, HSPB1, ISYNA1, ANP32A, FKBP4, CASZ1, NKIRAS2, TRERF1, IDH2, COX5A, PIGN, PHF21A, PDCD10, SYNGR2, PXMP2, RAB21, GALNS, CYP4F22, FAAP100
